# positive regulation of cell proliferation involved in heart morphogenesis (GO:2000138)

Organism: Mus musculus
Source: miEAA, GO Annotations indirect mature

microRNAs (9):
- mmu-miR-133a-5p
- mmu-miR-3473c
- mmu-miR-202-3p
- mmu-miR-124-5p
- mmu-miR-202-5p
- mmu-miR-145a-5p
- mmu-miR-712-5p
- mmu-miR-124-3p
- mmu-miR-343
